Organism: Saccharomyces cerevisiae S288C
Source: Alliance of Genome Resources disease annotations
Evidence codes: IEA electronic annotation

Associated genes (1):
- CCH1 (calcium channel protein CCH1): implicated via orthology, IEA based on SCN5A (Hsa)

Disease: dilated cardiomyopathy 1E
A dilated cardiomyopathy that has material basis in mutation in the SCN5A gene on chromosome 3p22.2.
Identifier: DOID:0110433
Synonyms: cardiomyopathy, dilated, with conduction disorder and arrhythmia; CDCD2; CMD1E; dilated cardiomyopathy with conduction defect 2
Parent terms: is a autosomal dominant disease; is a dilated cardiomyopathy
